Gene set: abnormality of the glomerulus
Species: Homo sapiens
Database: Harmonizome dataset HPO Gene-Disease Associations
Description: A structural anomaly of the glomerulus. (Human Phenotype Ontology, HP_0000095)
Link: http://compbio.charite.de/hpoweb/showterm?id=HP:0000095
Set type: phenotype
Association: gene-phenotype associations by mapping disease genes to disease phenotypes
Measurement: association by data aggregation

Genes (95):
- ACSL4 (acyl-CoA synthetase long chain family member 4)
- ACTN4 (actinin alpha 4)
- ADA (adenosine deaminase)
- AGPAT2 (1-acylglycerol-3-phosphate O-acyltransferase 2)
- ALMS1 (ALMS1 centrosome and basal body associated protein)
- AMMECR1 (AMMECR nuclear protein 1)
- APOE (apolipoprotein E)
- APOL1 (apolipoprotein L1)
- ARHGDIA (Rho GDP dissociation inhibitor alpha)
- BSCL2 (BSCL2 lipid droplet biogenesis associated, seipin)
- BSND (barttin CLCNK type accessory subunit beta)
- C1QA (complement C1q A chain)
- C1QB (complement C1q B chain)
- C1QC (complement C1q C chain)
- C3 (complement C3)
- C4A (complement C4A (Chido/Rodgers blood group))
- CAV1 (caveolin 1)
- CD2AP (CD2 associated protein)
- CEP83 (centrosomal protein 83)
- CFH (complement factor H)
- CFHR5 (complement factor H related 5)
- CFI (complement factor I)
- CLCN5 (Cl-/H+ antiporter 5)
- COL4A3 (collagen type IV alpha 3 chain)
- COL4A4 (collagen type IV alpha 4 chain)
- COL4A5 (collagen type IV alpha 5 chain)
- COQ2 (coenzyme Q2, polyprenyltransferase)
- COQ6 (coenzyme Q6, monooxygenase)
- CTLA4 (cytotoxic T-lymphocyte associated protein 4)
- DGKE (diacylglycerol kinase epsilon)
- DNASE1L3 (deoxyribonuclease 1L3)
- ELP1 (elongator acetyltransferase complex subunit 1)
- FAH (fumarylacetoacetate hydrolase)
- FN1 (fibronectin 1)
- FOS (Fos proto-oncogene, AP-1 transcription factor subunit)
- FOXC2 (forkhead box C2)
- G6PC1 (glucose-6-phosphatase catalytic subunit 1)
- GATA3 (GATA binding protein 3)
- GLA (galactosidase alpha)
- HLA-B (major histocompatibility complex, class I, B)
- HLA-DPB1 (major histocompatibility complex, class II, DP beta 1)
- HNF1B (HNF1 homeobox B)
- IL10 (interleukin 10)
- IL12RB2 (interleukin 12 receptor subunit beta 2)
- IL23R (interleukin 23 receptor)
- INF2 (inverted formin 2)
- ITGA3 (integrin subunit alpha 3)
- KCNE5 (potassium voltage-gated channel subfamily E regulatory subunit 5)
- KCNJ1 (potassium inwardly rectifying channel subfamily J member 1)
- LAMB2 (laminin subunit beta 2)
- LMNA (lamin A/C)
- LMNB2 (lamin B2)
- LMX1B (LIM homeobox transcription factor 1 beta)
- LPIN2 (lipin 2)
- MEFV (MEFV innate immunity regulator, pyrin)
- MT-CO1 (mitochondrially encoded cytochrome c oxidase I)
- MT-CO2 (mitochondrially encoded cytochrome c oxidase II)
- MT-CO3 (mitochondrially encoded cytochrome c oxidase III)
- MT-ND1 (mitochondrially encoded NADH dehydrogenase 1)
- MT-ND4 (mitochondrially encoded NADH dehydrogenase 4)
- MT-ND5 (mitochondrially encoded NADH dehydrogenase 5)
- MT-ND6 (mitochondrially encoded NADH dehydrogenase 6)
- MT-TE (mitochondrially encoded tRNA glutamic acid)
- MT-TF (mitochondrially encoded tRNA phenylalanine)
- MT-TH (mitochondrially encoded tRNA histidine)
- MT-TK (mitochondrially encoded tRNA lysine)
- MT-TL1 (mitochondrially encoded tRNA leucine 1 (UUA/G))
- MT-TQ (mitochondrially encoded tRNA glutamine)
- MT-TS1 (mitochondrially encoded tRNA serine 1 (UCN))
- MT-TS2 (mitochondrially encoded tRNA serine 2 (AGU/C))
- MT-TW (mitochondrially encoded tRNA tryptophan)
- MUC1 (mucin 1, cell surface associated)
- MYO1E (myosin IE)
- NOD2 (nucleotide binding oligomerization domain containing 2)
- NPHS1 (NPHS1 adhesion molecule, nephrin)
- NPHS2 (NPHS2 stomatin family member, podocin)
- OCRL (OCRL inositol polyphosphate-5-phosphatase)
- PAX2 (paired box 2)
- PGM3 (phosphoglucomutase 3)
- PLCE1 (phospholipase C epsilon 1)
- PRKCD (protein kinase C delta)
- PRTN3 (proteinase 3)
- PTPN22 (protein tyrosine phosphatase non-receptor type 22)
- PTPRO (protein tyrosine phosphatase receptor type O)
- REN (renin)
- SCARB2 (scavenger receptor class B member 2)
- SLC12A1 (solute carrier family 12 member 1)
- SLC37A4 (solute carrier family 37 member 4)
- SMARCAL1 (SNF2 related chromatin remodeling annealing helicase 1)
- STAT4 (signal transducer and activator of transcription 4)
- TLR4 (toll like receptor 4)
- TRPC6 (transient receptor potential cation channel subfamily C member 6)
- WAS (WASP actin nucleation promoting factor)
- WIPF1 (WAS/WASL interacting protein family member 1)
- WT1 (WT1 transcription factor)
